# Slowed Nerve Conduction Velocity, Autosomal Dominant

Organism: Rattus norvegicus
Source: Rat Genome Database disease ontology annotations
Evidence codes: ISO sequence orthology

Genes annotated directly (1):
- Arhgef10 (Rho guanine nucleotide exchange factor 10): ISO from CTD; ISO from OMIM; ISO from ClinVar PMID:10319589

Identifier: DOID:9002402
Synonyms: ARHGEF10-related condition; SNCV
Parent terms: is a motor peripheral neuropathy
